Organism: Candidozyma auris
Source: Gene Ontology annotations
Aspect: molecular function
Evidence codes: IEA electronic annotation

Genes annotated directly (1):
- CJI97_001216: enables, IEA

GO term: prephenate dehydrogenase (NAD+) activity
Catalysis of the reaction: NAD+ + prephenate = (4-hydroxyphenyl)pyruvate + CO2 + NADH.
Identifier: GO:0008977
Parent terms: is a oxidoreductase activity, acting on the CH-CH group of donors, NAD or NADP as acceptor
